Small heat shock proteins (HSPB)
Homo sapiens, HGNC gene groups

Identifier: HGNC group 585
Parent terms: subgroup of Heat shock proteins

Members (11):
CRYAA, CRYAB, HSPB1, HSPB2, HSPB3, HSPB6, HSPB7, HSPB8, HSPB9, IFT25, ODF1
